Thrombopoietin
Homo sapiens, Institute of Bioinformatics, Enrichment Map gene sets

Genes (9):
ATXN2L FOXO3 MAP2K1 MAPK1 MAPK3 MPL SHC1 STAT3 STAT5B
